Organism: Homo sapiens
Source: ChEA3, GTEx co-expression library
Content: the 300 genes whose expression follows the factor's most closely across GTEx samples

Co-expressed genes (300):
DDX49, GNB1L, COMMD5, ZNF408, WRAP53, PRCC, CLP1, ZNF526, GMEB1, BACC1, ALKBH4, BLOC1S3, SCNM1, NAIF1, TTI2, GEMIN7, GPATCH3, ZNF341, TOP3A, BLOC1S4, RPUSD1, VPS18, LSM12, RNF25, POP4,
ESS2, PPP4C, FADD, GCC1, ATG7, FKBPL, MAD2L1BP, PHF23, TOR1B, HPS6, ZBTB45, TIMM29, DCLRE1B, UQCC4, MED18, ZNF79, LIN37, TOR1A, ATG101, TIGAR, ZNF18, ASB6, ZMAT5, TMEM39B, TSSC4,
TBCC, ISY1, TTC9C, EXOSC4, MAZ, RNF113A, FBXL18, ABT1, EMC8, LENG1, GPANK1, TFIP11, SWINGN, VMA12, KBTBD4, DUS2, NUDT1, ST3GAL2, TBC1D25, RRP36, C11orf68, NSUN5, NOP10, MAD1L1, MTX1,
SUPT4H1, SLC16A3, BRMS1, TP53RK, QTGAL, WDR83, INTS15, SMG8, ZKSCAN5, DDX28, OXLD1, FAAP24, ZNF490, RAMAC, METTL13, TAF12, TMEM250, ZC3H10, PEX39, SH3BGRL3, MTF1, SLC7A6OS, RAB35, YJU2, BORCS6,
FAM89B, RIC8A, ZNF777, TMPPE, RPUSD2, NME6, POLR1H, PUSL1, PTCD1, CARS2, ZNF787, ZNF581, AXIN1, BORCS5, ZDHHC24, UBOX5, MED6, ARID3A, B9D2, MOCS3, HTRA2, DAXX, LLPH, DNTTIP1, ADAT3,
DGCR11, SH3BP5L, SH2B2, PANK2, CDC26, MED11, HDAC10, TRAPPC5, KTI12, CTDP1, ZNRD2, CIDECP1, RHOG, RAB8A, NRM, CENPBD1P, AP1M1, SUV39H1, CHTF8, BIN3, ZSCAN22, PPP1R18, SLC25A19, MOB3A, ZNF557,
ZBTB24, POP7, CTU1, DOK1, SNIP1, TIGD5, ARPC4, UFSP1, RABIF, ASB7, PLIN3, RNASEK, EMP3, SLC15A4, CHMP6, VPS33A, MRM2, ADPRS, ZSWIM3, TACC3, BBC3, TBC1D10B, GEMIN6, CSTF1, EXO5,
USP10, ANAPC15, CDC123, AGO2, NAA60, FBXO6, TRAPPC1, BAX, PCGF1, TRMT6, SNRNP40, INTS5, HAUS8, UBL7, CARS1, PINX1, GRK6, SMARCAL1, MLLT1, VTI1A, SHLD1, RFC2, FBXL20, RANGRF, CTU2,
DHX8, EXOSC3, TPGS1, GNL3L, FIBP, CNIH4, PPCDC, LINC00877, ABHD16B, MED19, SWSAP1, ZNF319, RAB32, ZNF746, CWF19L1, ZNF438, WDR74, MED31, AP5B1, PTRH2, LSM10, ZSWIM1, YIF1B, DEDD, VIPAS39,
RAC2, PRPF4, ZC3H18, EIF1AD, LSP1, PTGER2, GET4, RBBP5, BUD31, ZNF669, NUTM2B-AS1, RBM15, SCO2, JMJD4, CCDC134, CCDC51, UBALD2, ARMC7, DRAP1, MRPL53, HARBI1, C6orf47, SNF8, CA5BP1, ARIH2OS,
SDHAF2, ZNF296, C8orf76, RABGEF1, RELT, EEF2KMT, YARS2, CYREN, C18orf21, CCDC71, ZNF143, CHIC2, TWNK, BCL2L12, PUS1, POLH, ZBTB3, RPP38, SMCR8, CENPBD2P, ERI1, RIN3, C3orf62, PSMD9, PPAN,
ZNF174, PYCARD, TMEM185B, MED1, USB1, PMS2CL, BYSL, PRPF31, GPN2, HAPSTR1, VPS9D1-AS1, UQCC3, TMEM81, MAD2L2, CCDC97, TMEM60, CNEP1R1, TUBA4A, SDF2, ZNF394, WAS, NCF1, TWF2, THOC6, TIMM22

Transcription factor: ZNF668 (zinc finger protein 668)
